Gene list: GPI anchor metabolic process
Species: Homo sapiens
Database: Harmonizome dataset GO Biological Process Annotations 2025
Description: The chemical reactions and pathways involving glycosylphosphatidylinositol anchors, molecular mechanisms for attaching membrane proteins to the lipid bilayer of cell membranes. Structurally they consist of a molecule of phosphatidylinositol to which is linked, via the C-6 hydroxyl of the inositol, a carbohydrate chain. This chain is in turn linked to the protein through an ethanolamine phosphate group, the amino group of which is in amide linkage with the C-terminal carboxyl of the protein chain, the phosphate group being esterified to the C-6 hydroxyl of the terminal mannose of the core carbohydrate chain. (Gene Ontology, GO_0006505)
Link: http://amigo.geneontology.org/amigo/term/GO:0006505
Set type: biological process
Association: gene-biological process associations from curated gene annotations
Measurement: association by literature curation

Genes (27):
CWH43, DPM1, DPM2, DPM3, MPPE1, PGAP1, PGAP2, PGAP3, PGAP4, PIGA, PIGB, PIGC, PIGF, PIGG, PIGH, PIGL, PIGM, PIGN, PIGO, PIGP, PIGQ, PIGU, PIGV, PIGW, PIGY,
PIGZ, SLC30A5
